positive regulation of artery morphogenesis (GO:1905653)
Mus musculus, miEAA, GO Annotations indirect mature

microRNAs (15):
- mmu-miR-124-3p
- mmu-miR-17-5p
- mmu-miR-181a-5p
- mmu-miR-182-3p
- mmu-miR-223-3p
- mmu-miR-24-3p
- mmu-miR-29b-3p
- mmu-miR-29c-3p
- mmu-miR-30e-5p
- mmu-miR-340-5p
- mmu-miR-362-5p
- mmu-miR-451a
- mmu-miR-758-3p
- mmu-miR-7b-5p
- mmu-miR-9-5p
